MP_ABNORMAL_TRICUSPID_VALVE_MORPHOLOGY
Mus musculus, MSigDB 2026.2.Mm, Mammalian Phenotype Ontology

any structural anomaly of the valve that is located between the right atrium and the right ventricle of the heart, and contains three cusps, the anterior cusp (infundibular cusp), the posterior cusp (marginal cusp), and the septal cusp (medial cusp), attached to the outer fibrous ring (annulus)

Exact source: MP:0002624

Members (26):
Adam17 Adam19 Cc2d2a Cntrl Col18a1 Cybb Galnt1 Hbegf Hey2 Idua Ift140 Igf2r Lefty1 Lefty2 Megf8 Mmp21 Nfatc1 Nkx2-5 Ntrk3 Pax3 Pdlim7 Psme4 Rxra Smad6 Tgfb2
Zfpm2
